MINDY1 (Homo sapiens): relations recorded in MSigDB transcription factor motif sets

MINDY1 has its expression controlled by CEBPA; CUX1; ELK1; ESR1; ETV4; ETV7; FOXJ1; FOXO4; GABPA; GABPB2; HNF1A; LEF1; MEIS1; MYB; PAX4; REPIN1; RUNX1; STAT1; STAT5A; STAT6; TCF4; TFAP4.